Organism: Homo sapiens
Source: Harmonizome dataset Pathway Commons Protein-Protein Interactions
Set type: interacting protein
Association: protein-protein associations from low-throughput or high-throughput protein-protein interaction data
Measurement: association by data aggregation

Genes (31):
- ATF4 (activating transcription factor 4)
- ATF5 (activating transcription factor 5)
- BATF (basic leucine zipper ATF-like transcription factor)
- BATF3 (basic leucine zipper ATF-like transcription factor 3)
- CEBPA (CCAAT enhancer binding protein alpha)
- CEBPB (CCAAT enhancer binding protein beta)
- CEBPE (CCAAT enhancer binding protein epsilon)
- CEBPG (CCAAT enhancer binding protein gamma)
- CREBBP (CREB binding lysine acetyltransferase)
- DDIT3 (DNA damage inducible transcript 3)
- E2F1 (E2F transcription factor 1)
- EP300 (EP300 lysine acetyltransferase)
- FANCD2 (FA complementation group D2)
- HDAC1 (histone deacetylase 1)
- HDAC3 (histone deacetylase 3)
- HDAC4 (histone deacetylase 4)
- IPO4 (importin 4)
- PIAS4 (protein inhibitor of activated STAT 4)
- POU1F1 (POU class 1 homeobox 1)
- RB1 (RB transcriptional corepressor 1)
- RELA (RELA proto-oncogene, NF-kB subunit)
- SIAH2 (siah E3 ubiquitin protein ligase 2)
- SMAD3 (SMAD family member 3)
- SMAD4 (SMAD family member 4)
- SPAG5 (sperm associated antigen 5)
- SPI1 (Spi-1 proto-oncogene)
- SUMO2 (small ubiquitin like modifier 2)
- TRIM26 (tripartite motif containing 26)
- UBC (ubiquitin C)
- UBR5 (ubiquitin protein ligase E3 component n-recognin 5)
- XPO1 (exportin 1)

Gene list: CEBPD
CCAAT/enhancer binding protein (C/EBP), delta. The protein encoded by this intronless gene is a bZIP transcription factor which can bind as a homodimer to certain DNA regulatory regions. It can also form heterodimers with the related protein CEBP-alpha. The encoded protein is important in the regulation of genes involved in immune and inflammatory responses, and may be involved in the regulation of genes associated with activation and/or differentiation of macrophages. The cytogenetic location of this locus has been reported as both 8p11 and 8q11. [provided by RefSeq, Sep 2010] (NCBI Entrez Gene Database, 1052)
Link: http://www.ncbi.nlm.nih.gov/gene/1052
